# PVDR(WBbt:0004088)

Organism: Caenorhabditis elegans
Source: WormEnrichr library Anatomic Associations WormBase 2018
Set type: genes associated with an anatomical structure

Genes (68):
atg-18, bicd-1, casy-1, cgh-1, coq-8, cpb-3, dcr-1, ddx-17, deg-3, degt-1, dma-1, dop-1, dop-3, dsc-1, eat-4, egl-3, egl-43, egl-46, erm-1, exl-1, exoc-8, F49H12.4, flp-22, flp-4, fmi-1,
frm-4, frm-8, goa-1, hpo-30, hsp-4, inx-12, kpc-1, larp-5, lgc-12, lgc-53, max-2, mbl-1, mec-10, mec-19, mec-3, mec-6, mec-7, mec-9, mir-124, mtr-4, nhr-111, nlg-1, nlp-11, npr-2, oig-8,
osm-9, paqr-1, pkc-1, rab-10, rbm-39, rsp-3, rsp-6, ser-2, set-2, srab-12, sup-26, tiam-1, top-1, trpa-1, tyra-2, unc-32, unc-62, unc-7
